Organism: Saccharomyces cerevisiae
Source: YeastCyc, ConsensusPathDB

Genes (3):
- CEG1 (mRNA guanylyltransferase)
- CET1 (polynucleotide 5'-phosphatase)
- ABD1 (mRNA (guanine-N7)-methyltransferase)

Pathway: mRNA capping
